GO term: calcium ion import across plasma membrane
Species: Danio rerio
Database: Gene Ontology annotations
Description: The directed movement of calcium ions from outside of a cell, across the plasma membrane and into the cytosol.
Identifier: GO:0098703
Synonyms: calcium ion import into cell; calcium ion uptake into cell
Parent terms: is a calcium ion import; is a calcium ion transmembrane import into cytosol; is a inorganic cation import across plasma membrane; is a calcium ion import into cytosol
Aspect: biological process
Evidence codes: IBA biological aspect of ancestor

Genes annotated directly: involved in, IBA (5):
- cacna1da (calcium voltage-gated channel subunit alpha1 Da)
- cacna1fb (calcium voltage-gated channel subunit alpha1 Fb)
- cacna1hb (calcium voltage-gated channel subunit alpha1 Hb)
- trpv4 (transient receptor potential cation channel, subfamily V, member 4)
- trpv6 (transient receptor potential cation channel, subfamily V, member 6)
